# response to dimethyl sulfoxide

Organism: Rattus norvegicus
Source: Gene Ontology annotations
Aspect: biological process
Evidence codes: IEP expression pattern

Any process that results in a change in state or activity of a cell or an organism (in terms of movement, secretion, enzyme production, gene expression, etc.) as a result of a dimethyl sulfoxide stimulus.

Genes annotated directly (2):
- Hp (haptoglobin): involved in, IEP PMID:14757319
- Ins1 (insulin 1): involved in, IEP PMID:12167488

Further genes annotated to more specific terms (1):
- Myc (MYC proto-oncogene, bHLH transcription factor)

Identifier: GO:1904619
Synonyms: response to DMSO
Parent terms: is a response to chemical
Child terms with annotated genes: cellular response to dimethyl sulfoxide (1)
